# OCI-AML5

Organism: Homo sapiens
Source: Harmonizome dataset Sanger Dependency Map Cancer Cell Line Proteomics
Set type: cell line
Association: gene-cell line associations by differential expression of genes across cell lines
Measurement: protein expression by mass spectrometry

cell line derived from Acute Myeloid Leukemia Tumour (Cell Model Passports, SIDM00461)

Higher abundance (98):
- CALR (calreticulin)
- RNF185 (ring finger protein 185)
- CSF1R (colony stimulating factor 1 receptor)
- DIAPH1 (diaphanous related formin 1)
- IRF2BP2 (interferon regulatory factor 2 binding protein 2)
- MARK2 (microtubule affinity regulating kinase 2)
- RHOG (ras homolog family member G)
- LRRFIP1 (LRR binding FLII interacting protein 1)
- AHDC1 (AT-hook DNA binding motif containing 1)
- BID (BH3 interacting domain death agonist)
- BRD4 (bromodomain containing 4)
- FAM107B (family with sequence similarity 107 member B)
- OXR1 (oxidation resistance 1)
- EIF1B (eukaryotic translation initiation factor 1B)
- HDDC2 (HD domain containing 2)
- ARPC5 (actin related protein 2/3 complex subunit 5)
- ANP32E (acidic nuclear phosphoprotein 32 family member E)
- ASAP1 (ArfGAP with SH3 domain, ankyrin repeat and PH domain 1)
- CEL (carboxyl ester lipase)
- BACC1 (BPTF associated chromatin complex component 1)
- CLMN (calmin)
- CEBPD (CCAAT enhancer binding protein delta)
- ITGB2 (integrin subunit beta 2)
- ARHGEF2 (Rho/Rac guanine nucleotide exchange factor 2)
- LSM3 (LSM3 homolog, U6 small nuclear RNA and mRNA degradation associated)
- ARHGEF1 (Rho guanine nucleotide exchange factor 1)
- MIX23 (mitochondrial matrix import factor 23)
- RUFY1 (RUN and FYVE domain containing 1)
- RNH1 (ribonuclease/angiogenin inhibitor 1)
- FGD3 (FYVE, RhoGEF and PH domain containing 3)
- CHCHD7 (coiled-coil-helix-coiled-coil-helix domain containing 7)
- ADISSP (adipose secreted signaling protein)
- BRAP (BRCA1 associated protein)
- EIF4E2 (eukaryotic translation initiation factor 4E family member 2)
- HEBP2 (heme binding protein 2)
- MAFG (MAF bZIP transcription factor G)
- EFHD2 (EF-hand domain family member D2)
- AK2 (adenylate kinase 2)
- ARHGAP17 (Rho GTPase activating protein 17)
- SH3BGRL3 (SH3 domain binding glutamate rich protein like 3)
- ZYX (zyxin)
- AIMP1 (aminoacyl tRNA synthetase complex interacting multifunctional protein 1)
- ZNF706 (zinc finger protein 706)
- ITGAL (integrin subunit alpha L)
- EPS15L1 (epidermal growth factor receptor pathway substrate 15 like 1)
- RPLP2 (ribosomal protein lateral stalk subunit P2)
- NECTIN3 (nectin cell adhesion molecule 3)
- LOC102723922
- MYCBP (MYC binding protein)
- IGDCC4 (immunoglobulin superfamily DCC subclass member 4)
- PYCARD (PYD and CARD domain containing)
- CCS (copper chaperone for superoxide dismutase)
- HDGF (heparin binding growth factor)
- NKIRAS2 (NFKB inhibitor interacting Ras like 2)
- NUCB2 (nucleobindin 2)
- OSTF1 (osteoclast stimulating factor 1)
- TBC1D5 (TBC1 domain family member 5)
- HGH1 (HGH1 cochaperone)
- CBX3 (chromobox 3)
- CA2 (carbonic anhydrase 2)
- LSM7 (LSM7 homolog, U6 small nuclear RNA and mRNA degradation associated)
- CHRAC1 (chromatin accessibility complex subunit 1)
- BIN2 (bridging integrator 2)
- MAN2B1 (mannosidase alpha class 2B member 1)
- RNASET2 (ribonuclease T2)
- MICAL1 (microtubule associated monooxygenase, calponin and LIM domain containing 1)
- SATB2 (SATB homeobox 2)
- ENY2 (ENY2 transcription and export complex 2 subunit)
- TPM3 (tropomyosin 3)
- CDKN2AIP (CDKN2A interacting protein)
- CAT (catalase)
- ABRACL (ABRA C-terminal like)
- ACTR2 (actin related protein 2)
- ZNF207 (zinc finger protein 207)
- POLE3 (DNA polymerase epsilon 3, accessory subunit)
- SH3BGRL (SH3 domain binding glutamate rich protein like)
- GINS1 (GINS complex subunit 1)
- DLGAP4 (DLG associated protein 4)
- UPF2 (UPF2 regulator of nonsense mediated mRNA decay)
- RNASEH2C (ribonuclease H2 subunit C)
- STK26 (serine/threonine kinase 26)
- CNST (consortin, connexin sorting protein)
- LAMTOR5 (late endosomal/lysosomal adaptor, MAPK and MTOR activator 5)
- PPP6R1 (protein phosphatase 6 regulatory subunit 1)
- MEF2D (myocyte enhancer factor 2D)
- VAMP8 (vesicle associated membrane protein 8)
- PTPRN2 (protein tyrosine phosphatase receptor type N2)
- PGM2 (phosphoglucomutase 2)
- PDCD4 (programmed cell death 4)
- FABP5 (fatty acid binding protein 5)
- FXN (frataxin)
- SRP9 (signal recognition particle 9)
- RP9 (RP9 pre-mRNA splicing factor)
- DOCK7 (dedicator of cytokinesis 7)
- EIF2B1 (eukaryotic translation initiation factor 2B subunit alpha)
- RAD23A (RAD23 nucleotide excision repair protein A)
- CNPY3 (canopy FGF signaling regulator 3)
- CREB1 (cAMP responsive element binding protein 1)

Lower abundance (98):
ILF2, NARS2, LOC105373271, TM9SF1, RBM28, OSBPL8, GNAI3, RBM38, TFRC, MRPL3, QSOX2, WRAP73, TOP2A, ALKBH4, PYCR1, RNPS1, RRN3, CLTC, DNASE2, DDX60, NAA40, RAB5A, CDC27, APOO, SHQ1,
CKAP4, PDSS2, MPRIP, BPTF, TBC1D2, RPN2, PPM1H, CIP2A, TM9SF4, SYNJ2BP, SNRPD1, ABHD16A, LOC100129636, DDX54, LPCAT1, GTF3C4, NSA2, GOT2, NAT10, PSMB5, RAPGEF1, DDX27, PAK4, BARD1, HIF1AN,
HAUS5, HS2ST1, SFXN1, TICRR, SENP1, MTERF3, ARMCX3, GIPC1, DYNC1LI2, SLC25A3, EMC1, PFN2, MINPP1, RNGTT, DMAP1, ZNF592, PIGK, CDCA8, ABCB7, SMU1, TRA2A, ABT1, SEMA3D, HEATR6, PHB2,
LOC101929355, DDX56, TMEM214, KRR1, TBL3, NFRKB, MCM3AP, SPCS2, RBM45, CELF1, CPSF1, FADS2, BRIX1, MRPL10, SPECC1L, REXO4, UQCC1, IVNS1ABP, BNIP3L, RAB10, IFIT3, ALB, CNOT10

Link: https://cellmodelpassports.sanger.ac.uk/passports/SIDM00461
